microRNA set: activated TAK1 mediates p38 MAPK activation
Species: Homo sapiens
Database: miEAA, miRPathDB Reactome mature

microRNAs (15):
hsa-miR-199a-3p, hsa-miR-2114-5p, hsa-miR-195-5p, hsa-miR-892b, hsa-miR-6760-5p, hsa-miR-146b-5p, hsa-miR-15b-5p, hsa-miR-6510-5p, hsa-miR-3680-5p, hsa-miR-1296-3p, hsa-miR-15a-5p, hsa-miR-146a-5p, hsa-miR-1250-3p, hsa-miR-6757-3p, hsa-miR-708-5p
